Relations of Homo sapiens KIF14 in curated interaction databases, through Pathway Commons (part 2 of 2)

KIF14 interacts with MTHFD1L (BioGRID) [PMID 31586073]; MTHFD2 (BioGRID) [PMID 31586073]; MTPN (BioGRID) [PMID 31586073]; MTREX (BioGRID) [PMID 31586073]; MTX2 (BioGRID) [PMID 31586073]; MTX3 (BioGRID) [PMID 31586073]; MUC13 (BioGRID) [PMID 31586073]; MVP (BioGRID) [PMID 31586073]; MYBBP1A (BioGRID) [PMID 31586073]; MYCBP2 (BioGRID) [PMID 31586073]; MYH10 (BioGRID) [PMID 31586073]; MYH11 (BioGRID) [PMID 31586073]; MYH14 (BioGRID) [PMID 31586073]; MYH9 (BioGRID) [PMID 31586073]; MYL1 (BioGRID) [PMID 31586073]; MYL12B (BioGRID) [PMID 31586073]; MYL6 (BioGRID) [PMID 31586073]; MYL6B (BioGRID) [PMID 31586073]; MYL9 (BioGRID) [PMID 31586073]; MYO18A (BioGRID) [PMID 31586073]; MYO1A (BioGRID) [PMID 31586073]; MYO1B (BioGRID) [PMID 31586073]; MYO1C (BioGRID) [PMID 31586073]; MYO1E (BioGRID) [PMID 31586073]; MYO1F (BioGRID) [PMID 31586073].
KIF14 interacts with MYO3B (BioGRID) [PMID 31586073]; MYO5A (BioGRID) [PMID 31586073]; MYO5B (BioGRID) [PMID 31586073]; MYO5C (BioGRID) [PMID 31586073]; MYO6 (BioGRID) [PMID 31586073]; MYPN (BioGRID) [PMID 31586073]; N4BP3 (BioGRID) [PMID 31586073]; NACA (BioGRID) [PMID 31586073]; NADK2 (BioGRID) [PMID 31586073]; NANOS3 (BioGRID) [PMID 31586073]; NAP1L1 (BioGRID) [PMID 31586073]; NAP1L4 (BioGRID) [PMID 31586073]; NAPA (BioGRID) [PMID 31586073]; NAT10 (BioGRID) [PMID 31586073]; NAV1 (BioGRID) [PMID 31586073]; NAV3 (BioGRID) [PMID 31586073]; NCBP2 (BioGRID) [PMID 31586073]; NCKIPSD (BioGRID) [PMID 31586073]; NCL (BioGRID) [PMID 31586073]; NDC80 (BioGRID) [PMID 34079125]; NDNF (BioGRID) [PMID 31586073]; NDUFA10 (BioGRID) [PMID 31586073]; NDUFA9 (BioGRID) [PMID 31586073]; NDUFS1 (BioGRID) [PMID 31586073]; NDUFS2 (BioGRID) [PMID 31586073].
KIF14 interacts with NDUFS3 (BioGRID) [PMID 31586073]; NDUFV2 (BioGRID) [PMID 31586073]; NEBL (BioGRID) [PMID 31586073]; NEDD4L (BioGRID) [PMID 31586073]; NEFL (BioGRID) [PMID 31586073]; NEFM (BioGRID) [PMID 31586073]; NEGR1 (BioGRID) [PMID 31586073]; NES (BioGRID) [PMID 31586073]; NEXN (BioGRID) [PMID 31586073]; NF1 (BioGRID) [PMID 31586073]; NF2 (BioGRID) [PMID 31586073]; NFIB (BioGRID) [PMID 31586073]; NFIC (BioGRID) [PMID 31586073]; NHLRC2 (BioGRID) [PMID 31586073]; NIN (IntAct/BioGRID) [PMID 26638075, 28718761]; NINL (IntAct/BioGRID) [PMID 26638075, 28718761]; NIP7 (BioGRID) [PMID 31586073]; NIPAL4 (BioGRID) [PMID 31586073]; NKRF (BioGRID) [PMID 31586073]; NLN (BioGRID) [PMID 31586073]; NLRP9 (BioGRID) [PMID 31586073]; NMT1 (BioGRID) [PMID 31586073]; NOC2L (BioGRID) [PMID 31586073]; NOL11 (BioGRID) [PMID 31586073]; NOL6 (BioGRID) [PMID 31586073].
KIF14 interacts with NOL8 (BioGRID) [PMID 31586073]; NOLC1 (BioGRID) [PMID 31586073]; NONO (BioGRID) [PMID 31586073]; NOP14 (BioGRID) [PMID 31586073]; NOP16 (BioGRID) [PMID 31586073]; NOP2 (BioGRID) [PMID 31586073]; NOP56 (BioGRID) [PMID 31586073]; NOP58 (BioGRID) [PMID 31586073]; NPIPB15 (BioGRID) [PMID 31586073]; NPIPB6 (BioGRID) [PMID 31586073]; NPM1 (BioGRID) [PMID 31586073]; NPTN (BioGRID) [PMID 33961781]; NRIP1 (BioGRID) [PMID 31586073]; NSF (BioGRID) [PMID 31586073]; NSRP1 (BioGRID) [PMID 31586073]; NSUN2 (BioGRID) [PMID 31586073]; NT5DC2 (BioGRID) [PMID 31586073]; NT5E (BioGRID) [PMID 31586073]; NTN3 (BioGRID) [PMID 31586073]; NTRK1 (BioGRID) [PMID 25921289]; NUFIP2 (BioGRID) [PMID 31586073]; NUMA1 (BioGRID) [PMID 31586073]; NUMB (BioGRID) [PMID 31586073]; NUP107 (BioGRID) [PMID 31586073]; NUP133 (BioGRID) [PMID 31586073].
KIF14 interacts with NUP153 (BioGRID) [PMID 31586073]; NUP155 (BioGRID) [PMID 31586073]; NUP37 (BioGRID) [PMID 31586073]; NUP50 (BioGRID) [PMID 31586073]; NUP85 (BioGRID) [PMID 31586073]; NUP88 (BioGRID) [PMID 31586073]; NUP93 (BioGRID) [PMID 31586073]; NUP98 (BioGRID) [PMID 31586073]; NUPR1 (BioGRID) [PMID 32780723]; NUSAP1 (BioGRID) [PMID 31586073]; NVL (BioGRID) [PMID 31586073]; OBI1 (BioGRID) [PMID 31586073]; OBSL1 (BioGRID) [PMID 24711643, 31586073]; OCLN (BioGRID) [PMID 34079125]; ODF2 (IntAct/BioGRID) [PMID 26638075]; OFD1 (BioGRID) [PMID 31586073]; OGDH (BioGRID) [PMID 31586073]; OPA1 (BioGRID) [PMID 31586073]; ORC2 (BioGRID) [PMID 31586073]; ORC3 (BioGRID) [PMID 31586073]; ORC4 (BioGRID) [PMID 31586073]; OSBPL3 (BioGRID) [PMID 31586073]; OSBPL5 (BioGRID) [PMID 31586073]; OSBPL8 (BioGRID) [PMID 31586073]; OSGEPL1 (BioGRID) [PMID 31586073].
KIF14 interacts with OTOA (BioGRID) [PMID 31586073]; OXCT1 (BioGRID) [PMID 31586073]; P3H1 (BioGRID) [PMID 31586073]; P4HA1 (BioGRID) [PMID 31586073]; P4HB (BioGRID) [PMID 31586073]; PA2G4 (BioGRID) [PMID 31586073]; PABPC1 (BioGRID) [PMID 31586073]; PABPC1L (BioGRID) [PMID 31586073]; PABPC1L2A (BioGRID) [PMID 31586073]; PABPC1L2B (BioGRID) [PMID 31586073]; PABPC3 (BioGRID) [PMID 31586073]; PABPC4 (BioGRID) [PMID 31586073]; PABPC5 (BioGRID) [PMID 31586073]; PABPN1 (BioGRID) [PMID 31586073]; PACC1 (IntAct/BioGRID) [PMID 28514442, 33961781]; PACSIN3 (BioGRID) [PMID 31586073]; PAK2 (BioGRID) [PMID 31586073]; PALLD (BioGRID) [PMID 31586073]; PALM2AKAP2 (BioGRID) [PMID 31586073]; PALS1 (BioGRID) [PMID 31586073]; PAN2 (BioGRID) [PMID 31586073]; PAN3 (BioGRID) [PMID 31586073]; PAPLN (BioGRID) [PMID 31586073]; PAPSS2 (BioGRID) [PMID 31586073]; PARD3 (BioGRID) [PMID 34079125].
KIF14 interacts with PARVA (BioGRID) [PMID 31586073]; PATZ1 (BioGRID) [PMID 31586073]; PAXBP1 (BioGRID) [PMID 31586073]; PBXIP1 (BioGRID) [PMID 33961781]; PC (BioGRID) [PMID 31586073]; PCBP1 (BioGRID) [PMID 31586073]; PCBP2 (BioGRID) [PMID 31586073]; PCBP3 (BioGRID) [PMID 31586073]; PCBP4 (BioGRID) [PMID 31586073]; PCDH8 (BioGRID) [PMID 31586073]; PCK2 (BioGRID) [PMID 31586073]; PCLO (BioGRID) [PMID 31586073]; PCM1 (IntAct/BioGRID) [PMID 26638075, 34079125]; PCMT1 (BioGRID) [PMID 31586073]; PCNT (BioGRID) [PMID 31586073]; PDCD11 (BioGRID) [PMID 31586073]; PDCD6 (BioGRID) [PMID 31586073]; PDCD6IP (BioGRID) [PMID 31586073]; PDCL3 (BioGRID) [PMID 31586073]; PDE1C (BioGRID) [PMID 31586073]; PDE4DIP (BioGRID) [PMID 31586073]; PDHA1 (BioGRID) [PMID 31586073]; PDHA2 (BioGRID) [PMID 31586073]; PDHB (BioGRID) [PMID 31586073]; PDIA3 (BioGRID) [PMID 31586073].
KIF14 interacts with PDIA4 (BioGRID) [PMID 31586073]; PDIA6 (BioGRID) [PMID 31586073]; PDPN (BioGRID) [PMID 33961781]; PDS5B (BioGRID) [PMID 31586073]; PDXDC1 (BioGRID) [PMID 31586073]; PDZRN3 (BioGRID) [PMID 31586073]; PEAK1 (BioGRID) [PMID 31586073]; PEF1 (BioGRID) [PMID 31586073]; PES1 (BioGRID) [PMID 31586073]; PEX1 (BioGRID) [PMID 31586073]; PEX14 (BioGRID) [PMID 31586073]; PEX3 (BioGRID) [PMID 31586073]; PFAS (BioGRID) [PMID 31586073]; PFKFB1 (BioGRID) [PMID 31586073]; PFN1 (BioGRID) [PMID 34079125]; PGAM5 (BioGRID) [PMID 31586073]; PHB1 (BioGRID) [PMID 31586073]; PHB2 (BioGRID) [PMID 31586073]; PHF21A (BioGRID) [PMID 34709266]; PHGDH (BioGRID) [PMID 31586073]; PHIP (BioGRID) [PMID 31586073]; PHKA1 (BioGRID) [PMID 31586073]; PHKA2 (BioGRID) [PMID 31586073]; PHLDB2 (BioGRID) [PMID 31586073]; PHLDB3 (BioGRID) [PMID 31586073].
KIF14 interacts with PI4KA (BioGRID) [PMID 31586073]; PICALM (BioGRID) [PMID 31586073]; PIK3C2A (BioGRID) [PMID 31586073]; PIK3CB (BioGRID) [PMID 31586073]; PKHD1 (BioGRID) [PMID 34079125]; PKLR (BioGRID) [PMID 31586073]; PKM (BioGRID) [PMID 31586073]; PKN2 (BioGRID) [PMID 31586073]; PKP2 (BioGRID) [PMID 31586073]; PKP3 (BioGRID) [PMID 31586073]; PKP4 (BioGRID) [PMID 31586073]; PLAA (BioGRID) [PMID 31586073]; PLAUR (BioGRID) [PMID 31586073]; PLCB2 (BioGRID) [PMID 31586073]; PLCD1 (BioGRID) [PMID 31586073]; PLCD3 (BioGRID) [PMID 31586073]; PLD1 (BioGRID) [PMID 31586073]; PLEC (IntAct/BioGRID) [PMID 30021884, 31586073]; PLEKHG3 (BioGRID) [PMID 31586073]; PLOD1 (BioGRID) [PMID 31586073]; PLOD3 (BioGRID) [PMID 31586073]; PLPP6 (BioGRID) [PMID 31586073]; PLRG1 (BioGRID) [PMID 31586073]; PLS1 (BioGRID) [PMID 31586073]; PLS3 (BioGRID) [PMID 31586073].
KIF14 interacts with PML (BioGRID) [PMID 31586073]; PMPCA (BioGRID) [PMID 31586073]; PNKD (IntAct/BioGRID) [PMID 26186194, 28514442]; PNN (BioGRID) [PMID 31586073]; PNPLA5 (BioGRID) [PMID 31586073]; POLD2 (BioGRID) [PMID 31586073]; POLDIP2 (BioGRID) [PMID 31586073]; POLR1B (BioGRID) [PMID 31586073]; POLR1C (BioGRID) [PMID 31586073]; POLR2B (BioGRID) [PMID 31586073]; POLR2C (BioGRID) [PMID 34079125]; POLR2L (BioGRID) [PMID 31586073]; POLRMT (BioGRID) [PMID 31586073]; POR (BioGRID) [PMID 31586073]; POTEE (BioGRID) [PMID 31586073]; POTEJ (BioGRID) [PMID 31586073]; POTEKP (BioGRID) [PMID 31586073]; PPAN (BioGRID) [PMID 31586073]; PPFIBP1 (BioGRID) [PMID 31586073]; PPHLN1 (BioGRID) [PMID 31586073]; PPIA (BioGRID) [PMID 31586073]; PPIB (BioGRID) [PMID 31586073]; PPIL1 (BioGRID) [PMID 31586073]; PPIL2 (BioGRID) [PMID 31586073]; PPP1CA (BioGRID) [PMID 31586073].
KIF14 interacts with PPP1CB (BioGRID) [PMID 31586073]; PPP1CC (BioGRID) [PMID 30344098, 31586073]; PPP1R12A (BioGRID) [PMID 31586073]; PPP1R12B (BioGRID) [PMID 31586073]; PPP1R12C (BioGRID) [PMID 31586073]; PPP1R13L (BioGRID) [PMID 31586073]; PPP1R18 (BioGRID) [PMID 31586073]; PPP1R9A (BioGRID) [PMID 31586073]; PPP1R9B (BioGRID) [PMID 31586073]; PPP2R1A (BioGRID) [PMID 31586073]; PPP6R3 (BioGRID) [PMID 31586073]; PRC1 (BioGRID) [PMID 31586073]; PRDX4 (BioGRID) [PMID 31586073]; PRDX5 (BioGRID) [PMID 31586073]; PRDX6 (BioGRID) [PMID 31586073]; PRKAR2A (BioGRID) [PMID 31586073]; PRKD3 (BioGRID) [PMID 31586073]; PRKDC (BioGRID) [PMID 31586073]; PRKN (BioGRID) [PMID 35256949]; PRP4K (BioGRID) [PMID 31586073]; PRPF19 (BioGRID) [PMID 31586073]; PRPF3 (BioGRID) [PMID 31586073]; PRPF31 (BioGRID) [PMID 31586073]; PRPF38A (BioGRID) [PMID 31586073]; PRPF4 (BioGRID) [PMID 31586073].
KIF14 interacts with PRPF40A (BioGRID) [PMID 31586073]; PRPF6 (BioGRID) [PMID 31586073]; PRPF8 (BioGRID) [PMID 31586073]; PRPH (BioGRID) [PMID 31586073, 34079125]; PRPS2 (BioGRID) [PMID 31586073]; PRR12 (BioGRID) [PMID 31586073]; PRRC2A (BioGRID) [PMID 31586073]; PRRC2B (BioGRID) [PMID 31586073]; PRRC2C (BioGRID) [PMID 31586073]; PRSS56 (BioGRID) [PMID 31586073]; PSD2 (BioGRID) [PMID 31586073]; PSIP1 (BioGRID) [PMID 31586073]; PSMA1 (BioGRID) [PMID 31586073]; PSMA7 (BioGRID) [PMID 31586073]; PSMC2 (BioGRID) [PMID 31586073]; PSMC3 (BioGRID) [PMID 31586073]; PSMC5 (BioGRID) [PMID 31586073]; PSMC6 (BioGRID) [PMID 31586073]; PSMD12 (BioGRID) [PMID 31586073]; PSMD2 (BioGRID) [PMID 31586073]; PSMD4 (BioGRID) [PMID 31586073]; PSME3 (BioGRID) [PMID 31586073]; PSPC1 (BioGRID) [PMID 31586073]; PSTPIP1 (IntAct) [PMID 17353931]; PTBP1 (BioGRID) [PMID 31586073].
KIF14 interacts with PTBP3 (BioGRID) [PMID 31586073]; PTCD1 (BioGRID) [PMID 31586073]; PTPN1 (BioGRID) [PMID 31586073]; PTPN4 (BioGRID) [PMID 31586073]; PTPRN (BioGRID) [PMID 27432908]; PUF60 (BioGRID) [PMID 31586073]; PUM3 (BioGRID) [PMID 31586073]; PWP1 (BioGRID) [PMID 31586073]; PWP2 (BioGRID) [PMID 31586073]; PXN (BioGRID) [PMID 34079125]; PYCR1 (BioGRID) [PMID 31586073]; QARS1 (BioGRID) [PMID 31586073]; QPCTL (BioGRID) [PMID 31586073]; RAB14 (BioGRID) [PMID 31586073]; RAB1A (BioGRID) [PMID 31586073]; RAB1B (BioGRID) [PMID 31586073]; RAB2A (BioGRID) [PMID 31586073]; RAB32 (BioGRID) [PMID 31586073]; RAB35 (BioGRID) [PMID 31586073]; RAB3D (BioGRID) [PMID 31586073]; RAB5A (BioGRID) [PMID 31586073]; RAB7A (BioGRID) [PMID 31586073]; RAB9B (BioGRID) [PMID 31586073]; RABGAP1L (BioGRID) [PMID 31586073]; RAC1 (BioGRID) [PMID 31871319].
KIF14 interacts with RAC2 (BioGRID) [PMID 31586073]; RAC3 (BioGRID) [PMID 31871319]; RACGAP1 (BioGRID) [PMID 31586073]; RACK1 (BioGRID) [PMID 31586073]; RAI14 (BioGRID) [PMID 31586073]; RALA (BioGRID) [PMID 31586073]; RALGAPA2 (BioGRID) [PMID 31586073]; RALGDS (BioGRID) [PMID 31586073]; RALY (BioGRID) [PMID 31586073]; RALYL (BioGRID) [PMID 31586073]; RAN (BioGRID) [PMID 31586073]; RANBP2 (BioGRID) [PMID 31586073]; RANGAP1 (BioGRID) [PMID 31586073]; RAP1A (BioGRID) [PMID 31586073]; RAP2B (BioGRID) [PMID 31586073]; RAP2C (BioGRID) [PMID 31586073]; RARA (BioGRID) [PMID 31586073]; RASAL2 (BioGRID) [PMID 31586073]; RASL12 (BioGRID) [PMID 31586073]; RAVER1 (BioGRID) [PMID 31586073]; RBBP4 (BioGRID) [PMID 31586073]; RBM10 (BioGRID) [PMID 31586073]; RBM12B (BioGRID) [PMID 31586073]; RBM14 (BioGRID) [PMID 31586073]; RBM15 (BioGRID) [PMID 31586073].
KIF14 interacts with RBM17 (BioGRID) [PMID 31586073]; RBM22 (BioGRID) [PMID 31586073]; RBM23 (BioGRID) [PMID 31586073]; RBM25 (BioGRID) [PMID 31586073]; RBM33 (BioGRID) [PMID 31586073]; RBM4 (BioGRID) [PMID 31586073]; RBM47 (BioGRID) [PMID 31586073]; RBM4B (BioGRID) [PMID 31586073]; RBM5 (BioGRID) [PMID 31586073]; RBM6 (BioGRID) [PMID 31586073]; RBM8A (BioGRID) [PMID 31586073]; RBMX (BioGRID) [PMID 31586073]; RBMXL1 (BioGRID) [PMID 31586073]; RBMXL2 (BioGRID) [PMID 31586073]; RCC1 (BioGRID) [PMID 31586073]; RCC1L (BioGRID) [PMID 31586073]; RCOR3 (BioGRID) [PMID 31586073]; RCVRN (BioGRID) [PMID 31586073]; RDH11 (BioGRID) [PMID 31586073]; RDX (BioGRID) [PMID 31586073]; RECK (BioGRID) [PMID 31586073]; RECQL (BioGRID) [PMID 31586073]; RECQL4 (BioGRID) [PMID 31586073]; RELA (BioGRID) [PMID 31586073]; RET (BioGRID) [PMID 26638075, 34079125].
KIF14 interacts with RFC2 (BioGRID) [PMID 31586073]; RFC3 (BioGRID) [PMID 31586073]; RFC5 (BioGRID) [PMID 31586073]; RGPD3 (BioGRID) [PMID 31586073]; RGS12 (BioGRID) [PMID 31586073]; RHOA (BioGRID) [PMID 31586073, 31871319]; RHOB (BioGRID) [PMID 31871319, 34079125]; RHOBTB1 (BioGRID) [PMID 31871319]; RHOBTB2 (BioGRID) [PMID 31871319]; RHOC (BioGRID) [PMID 31871319]; RHOD (BioGRID) [PMID 31871319]; RHOF (BioGRID) [PMID 31586073, 31871319]; RHOG (BioGRID) [PMID 31586073]; RHOJ (BioGRID) [PMID 31871319]; RHOQ (BioGRID) [PMID 31871319]; RHOT2 (BioGRID) [PMID 31586073]; RHOU (BioGRID) [PMID 31871319]; RIC8A (BioGRID) [PMID 31586073]; RICTOR (BioGRID) [PMID 31586073]; RIOK1 (BioGRID) [PMID 31586073]; RIPK2 (IntAct) [PMID 17353931]; RMDN3 (BioGRID) [PMID 31586073]; RMND1 (BioGRID) [PMID 31586073]; RND1 (BioGRID) [PMID 31871319]; RND2 (BioGRID) [PMID 31871319].
KIF14 interacts with RNF213 (BioGRID) [PMID 31586073]; RNPS1 (BioGRID) [PMID 31586073]; ROGDI (BioGRID) [PMID 31586073]; RORC (BioGRID) [PMID 31586073]; RPA1 (BioGRID) [PMID 31586073]; RPAP1 (BioGRID) [PMID 31586073]; RPF2 (BioGRID) [PMID 31586073]; RPGRIP1 (IntAct/BioGRID) [PMID 26638075]; RPGRIP1L (IntAct/BioGRID) [PMID 26638075]; RPL10 (BioGRID) [PMID 31586073]; RPL10A (BioGRID) [PMID 31586073]; RPL10L (BioGRID) [PMID 31586073]; RPL11 (BioGRID) [PMID 31586073]; RPL12 (BioGRID) [PMID 31586073]; RPL13 (BioGRID) [PMID 31586073]; RPL13A (BioGRID) [PMID 31586073]; RPL14 (BioGRID) [PMID 31586073]; RPL15 (BioGRID) [PMID 31586073]; RPL17 (BioGRID) [PMID 31586073]; RPL18 (BioGRID) [PMID 31586073]; RPL18A (BioGRID) [PMID 31586073]; RPL19 (BioGRID) [PMID 31586073]; RPL21 (BioGRID) [PMID 31586073]; RPL22 (BioGRID) [PMID 31586073]; RPL22L1 (BioGRID) [PMID 31586073].
KIF14 interacts with RPL23 (BioGRID) [PMID 31586073]; RPL23A (BioGRID) [PMID 31586073]; RPL24 (BioGRID) [PMID 31586073]; RPL26 (BioGRID) [PMID 31586073]; RPL26L1 (BioGRID) [PMID 31586073]; RPL27 (BioGRID) [PMID 31586073]; RPL27A (BioGRID) [PMID 31586073]; RPL28 (BioGRID) [PMID 31586073]; RPL29 (BioGRID) [PMID 31586073]; RPL3 (BioGRID) [PMID 31586073]; RPL31 (BioGRID) [PMID 31586073]; RPL32 (BioGRID) [PMID 31586073]; RPL34 (BioGRID) [PMID 31586073]; RPL35 (BioGRID) [PMID 31586073]; RPL35A (BioGRID) [PMID 31586073]; RPL36 (BioGRID) [PMID 31586073]; RPL36AL (BioGRID) [PMID 31586073]; RPL37 (BioGRID) [PMID 31586073]; RPL37A (BioGRID) [PMID 31586073]; RPL38 (BioGRID) [PMID 31586073]; RPL3L (BioGRID) [PMID 31586073]; RPL4 (BioGRID) [PMID 31586073]; RPL5 (BioGRID) [PMID 31586073]; RPL6 (BioGRID) [PMID 31586073]; RPL7 (BioGRID) [PMID 31586073].
KIF14 interacts with RPL7A (BioGRID) [PMID 31586073]; RPL7L1 (BioGRID) [PMID 31586073]; RPL8 (BioGRID) [PMID 31586073]; RPL9 (BioGRID) [PMID 31586073]; RPL9P7 (BioGRID) [PMID 31586073]; RPL9P8 (BioGRID) [PMID 31586073]; RPLP0 (BioGRID) [PMID 31586073]; RPLP0P6 (BioGRID) [PMID 31586073]; RPLP1 (BioGRID) [PMID 31586073]; RPLP2 (BioGRID) [PMID 31586073]; RPN1 (BioGRID) [PMID 31586073]; RPS10 (BioGRID) [PMID 31586073]; RPS10P5 (BioGRID) [PMID 31586073]; RPS11 (BioGRID) [PMID 31586073]; RPS12 (BioGRID) [PMID 31586073]; RPS13 (BioGRID) [PMID 31586073]; RPS14 (BioGRID) [PMID 31586073]; RPS15 (BioGRID) [PMID 31586073]; RPS15A (BioGRID) [PMID 31586073]; RPS16 (BioGRID) [PMID 31586073]; RPS17 (BioGRID) [PMID 31586073]; RPS18 (BioGRID) [PMID 31586073]; RPS19 (BioGRID) [PMID 31586073]; RPS2 (BioGRID) [PMID 31586073]; RPS20 (BioGRID) [PMID 31586073].
KIF14 interacts with RPS23 (BioGRID) [PMID 31586073]; RPS24 (BioGRID) [PMID 31586073]; RPS26 (BioGRID) [PMID 31586073]; RPS26P11 (BioGRID) [PMID 31586073]; RPS27L (BioGRID) [PMID 31586073]; RPS28 (BioGRID) [PMID 31586073]; RPS29 (BioGRID) [PMID 31586073]; RPS3 (BioGRID) [PMID 31586073]; RPS3A (BioGRID) [PMID 31586073]; RPS4X (BioGRID) [PMID 31586073]; RPS4Y1 (BioGRID) [PMID 31586073]; RPS4Y2 (BioGRID) [PMID 31586073]; RPS5 (BioGRID) [PMID 31586073]; RPS6 (BioGRID) [PMID 31586073]; RPS7 (BioGRID) [PMID 31586073]; RPS8 (BioGRID) [PMID 31586073]; RPS9 (BioGRID) [PMID 31586073]; RPSA (BioGRID) [PMID 31586073]; RRAS (BioGRID) [PMID 31586073]; RRAS2 (BioGRID) [PMID 31586073]; RRP12 (BioGRID) [PMID 31586073]; RRP1B (BioGRID) [PMID 31586073]; RRP8 (BioGRID) [PMID 31586073]; RRP9 (BioGRID) [PMID 31586073]; RSF1 (BioGRID) [PMID 31586073].
KIF14 interacts with RSL1D1 (BioGRID) [PMID 31586073]; RSL24D1 (BioGRID) [PMID 31586073]; RSPRY1 (BioGRID) [PMID 31586073]; RTCB (BioGRID) [PMID 31586073]; RTN4RL2 (BioGRID) [PMID 31586073]; RTRAF (BioGRID) [PMID 31586073]; RUVBL2 (BioGRID) [PMID 31586073]; S100A10 (BioGRID) [PMID 31586073]; S100A9 (BioGRID) [PMID 31586073]; SAFB (BioGRID) [PMID 31586073]; SAFB2 (BioGRID) [PMID 31586073]; SAMD1 (BioGRID) [PMID 31586073]; SAMD10 (BioGRID) [PMID 31586073]; SAMM50 (BioGRID) [PMID 31586073]; SAP30BP (BioGRID) [PMID 31586073]; SARS2 (BioGRID) [PMID 31586073]; SART1 (BioGRID) [PMID 31586073]; SART3 (BioGRID) [PMID 31586073]; SASS6 (BioGRID) [PMID 34079125]; SAV1 (BioGRID) [PMID 31586073]; SBNO2 (BioGRID) [PMID 31586073]; SCGN (IntAct/BioGRID) [PMID 26186194, 28514442, 33961781]; SCNN1B (BioGRID) [PMID 31586073]; SCRIB (BioGRID) [PMID 31586073]; SDCBP (BioGRID) [PMID 31586073].
KIF14 interacts with SDHA (BioGRID) [PMID 31586073]; SDHAF1 (BioGRID) [PMID 31586073]; SEC16A (BioGRID) [PMID 31586073]; SEC22B (BioGRID) [PMID 31586073]; SEC23B (BioGRID) [PMID 31586073]; SEC31A (BioGRID) [PMID 31586073]; SEC31B (BioGRID) [PMID 31586073]; SEC61B (BioGRID) [PMID 31586073]; SEL1L (BioGRID) [PMID 31586073]; SEMA3B (BioGRID) [PMID 31586073]; SEMA4C (BioGRID) [PMID 33961781]; SENP1 (BioGRID) [PMID 31586073]; SENP3 (BioGRID) [PMID 31586073]; SEPTIN9 (BioGRID) [PMID 31586073]; SERBP1 (BioGRID) [PMID 31586073]; SERPINB12 (BioGRID) [PMID 31586073]; SERPINH1 (BioGRID) [PMID 31586073]; SETX (BioGRID) [PMID 31586073]; SF3A1 (BioGRID) [PMID 31586073]; SF3A3 (BioGRID) [PMID 31586073]; SF3B1 (BioGRID) [PMID 31586073]; SF3B2 (BioGRID) [PMID 31586073]; SF3B3 (BioGRID) [PMID 31586073]; SF3B4 (BioGRID) [PMID 31586073]; SF3B6 (BioGRID) [PMID 31586073].
KIF14 interacts with SFN (IntAct/BioGRID) [PMID 36931259]; SFPQ (BioGRID) [PMID 31586073]; SFXN3 (BioGRID) [PMID 31586073]; SH3BP4 (BioGRID) [PMID 31586073]; SH3GLB1 (BioGRID) [PMID 31586073]; SH3KBP1 (BioGRID) [PMID 31586073]; SHANK1 (BioGRID) [PMID 31586073]; SHC1 (BioGRID) [PMID 31586073]; SHCBP1 (BioGRID) [PMID 31586073]; SHMT2 (BioGRID) [PMID 31586073]; SHROOM3 (BioGRID) [PMID 31586073]; SIGLEC10 (BioGRID) [PMID 31586073]; SIGLECL1 (IntAct/BioGRID) [PMID 28514442, 33961781]; SIN3A (BioGRID) [PMID 31586073]; SIPA1L3 (BioGRID) [PMID 31586073]; SIRT7 (BioGRID) [PMID 22586326]; SKIC2 (BioGRID) [PMID 31586073]; SKP1 (BioGRID) [PMID 31586073]; SLC16A3 (BioGRID) [PMID 31586073]; SLC16A8 (BioGRID) [PMID 31586073]; SLC1A3 (BioGRID) [PMID 31586073]; SLC25A22 (BioGRID) [PMID 31586073]; SLC25A6 (BioGRID) [PMID 31586073]; SLC27A2 (BioGRID) [PMID 31586073]; SLC2A12 (BioGRID) [PMID 31586073].
KIF14 interacts with SLC39A7 (BioGRID) [PMID 31586073]; SLC3A2 (BioGRID) [PMID 31586073]; SLFN11 (BioGRID) [PMID 33536335]; SLFN12L (BioGRID) [PMID 31586073]; SLIRP (BioGRID) [PMID 31586073]; SLU7 (BioGRID) [PMID 31586073]; SMARCA1 (BioGRID) [PMID 31586073]; SMARCA2 (BioGRID) [PMID 31586073]; SMARCA4 (BioGRID) [PMID 31586073]; SMARCA5 (BioGRID) [PMID 31586073]; SMARCE1 (BioGRID) [PMID 31586073]; SMC1A (BioGRID) [PMID 31586073]; SMC2 (BioGRID) [PMID 31586073]; SMC3 (BioGRID) [PMID 31586073]; SMN1 (BioGRID) [PMID 31586073]; SMN2 (BioGRID) [PMID 31586073]; SMTN (BioGRID) [PMID 31586073]; SMU1 (BioGRID) [PMID 31586073]; SND1 (BioGRID) [PMID 31586073]; SNRNP200 (BioGRID) [PMID 31586073]; SNRNP70 (BioGRID) [PMID 31586073]; SNRPB (BioGRID) [PMID 31586073]; SNRPB2 (BioGRID) [PMID 31586073]; SNRPC (BioGRID) [PMID 31586073]; SNRPD1 (BioGRID) [PMID 31586073].
KIF14 interacts with SNRPD2 (BioGRID) [PMID 31586073]; SNRPD3 (BioGRID) [PMID 31586073]; SNRPE (BioGRID) [PMID 31586073]; SNRPF (BioGRID) [PMID 31586073]; SNTB2 (BioGRID) [PMID 31586073]; SNU13 (BioGRID) [PMID 31586073]; SNW1 (BioGRID) [PMID 31586073]; SNX2 (BioGRID) [PMID 31586073]; SOAT1 (BioGRID) [PMID 31586073]; SON (BioGRID) [PMID 31586073]; SORBS1 (BioGRID) [PMID 31586073]; SORBS2 (BioGRID) [PMID 31586073]; SORCS2 (BioGRID) [PMID 31586073]; SOX2 (BioGRID) [PMID 34732716]; SOX5 (BioGRID) [PMID 31586073]; SPAG5 (BioGRID) [PMID 31586073]; SPATA13 (BioGRID) [PMID 31586073]; SPATS2 (BioGRID) [PMID 31586073]; SPDEF (BioGRID) [PMID 31586073]; SPECC1 (BioGRID) [PMID 31586073]; SPECC1L (BioGRID) [PMID 31586073]; SPG7 (BioGRID) [PMID 31586073]; SPHKAP (BioGRID) [PMID 31586073]; SPICE1 (IntAct/BioGRID) [PMID 26638075]; SPIN1 (BioGRID) [PMID 31586073].
KIF14 interacts with SPINT2 (IntAct/BioGRID) [PMID 26186194, 28514442, 33961781]; SPN (BioGRID) [PMID 33961781]; SPOCK1 (BioGRID) [PMID 31586073]; SPTAN1 (BioGRID) [PMID 31586073]; SPTB (BioGRID) [PMID 31586073]; SPTBN1 (BioGRID) [PMID 31586073]; SPTBN2 (BioGRID) [PMID 31586073]; SPTBN4 (BioGRID) [PMID 31586073]; SQSTM1 (BioGRID) [PMID 31586073, 34079125]; SRC (BioGRID) [PMID 31586073]; SRP14 (BioGRID) [PMID 31586073]; SRP68 (BioGRID) [PMID 31586073]; SRP72 (BioGRID) [PMID 31586073]; SRPK1 (BioGRID) [PMID 31586073]; SRPRB (BioGRID) [PMID 31586073]; SRRM1 (BioGRID) [PMID 31586073]; SRRM2 (BioGRID) [PMID 31586073]; SRRT (BioGRID) [PMID 31586073]; SRSF1 (BioGRID) [PMID 31586073]; SRSF10 (BioGRID) [PMID 31586073]; SRSF2 (BioGRID) [PMID 31586073]; SRSF3 (BioGRID) [PMID 31586073]; SRSF5 (BioGRID) [PMID 31586073]; SRSF6 (BioGRID) [PMID 31586073]; SRSF7 (BioGRID) [PMID 31586073].
KIF14 interacts with SRSF9 (BioGRID) [PMID 31586073]; SSB (BioGRID) [PMID 31586073]; SSBP1 (BioGRID) [PMID 31586073]; SSR3 (BioGRID) [PMID 31586073]; SSR4 (BioGRID) [PMID 31586073]; SSRP1 (BioGRID) [PMID 31586073]; SSX2IP (BioGRID) [PMID 31586073]; STAG3 (BioGRID) [PMID 31586073]; STAU1 (BioGRID) [PMID 30948266]; STIL (BioGRID) [PMID 34079125]; STIM2 (BioGRID) [PMID 31586073]; STK11IP (BioGRID) [PMID 31586073]; STK26 (BioGRID) [PMID 31586073]; STK3 (BioGRID) [PMID 31586073]; STK4 (BioGRID) [PMID 31586073]; STON2 (BioGRID) [PMID 31586073]; STRAP (BioGRID) [PMID 31586073]; STRBP (BioGRID) [PMID 31586073]; STX11 (BioGRID) [PMID 31586073]; STXBP1 (BioGRID) [PMID 31586073]; STXBP2 (BioGRID) [PMID 31586073]; SUCLG1 (BioGRID) [PMID 31586073]; SUCLG2 (BioGRID) [PMID 31586073]; SUGP2 (BioGRID) [PMID 31586073]; SUMO1 (BioGRID) [PMID 31586073].
KIF14 interacts with SUN1 (BioGRID) [PMID 31586073]; SUPT16H (BioGRID) [PMID 31586073]; SUPT5H (BioGRID) [PMID 31586073]; SURF6 (BioGRID) [PMID 31586073]; SUZ12 (BioGRID) [PMID 31586073]; SVIL (BioGRID) [PMID 20309963, 31586073]; SYNCRIP (BioGRID) [PMID 31586073]; SYNE3 (BioGRID) [PMID 34079125]; SYNM (BioGRID) [PMID 31586073]; SYNPO (BioGRID) [PMID 31586073]; TACSTD2 (BioGRID) [PMID 33961781]; TADA2B (BioGRID) [PMID 31586073]; TAF15 (BioGRID) [PMID 31586073]; TAF5 (BioGRID) [PMID 31586073]; TANK (IntAct/BioGRID) [PMID 30561431]; TARBP1 (BioGRID) [PMID 31586073]; TARDBP (BioGRID) [PMID 31586073]; TASOR (BioGRID) [PMID 31586073]; TBC1D15 (BioGRID) [PMID 31586073]; TBC1D2B (BioGRID) [PMID 31586073]; TBC1D8B (BioGRID) [PMID 31586073]; TBCA (BioGRID) [PMID 31586073]; TBL1Y (BioGRID) [PMID 31586073]; TBL2 (BioGRID) [PMID 31586073]; TBL3 (BioGRID) [PMID 31586073].
KIF14 interacts with TBRG4 (BioGRID) [PMID 31586073]; TCF23 (BioGRID) [PMID 31586073]; TCHH (BioGRID) [PMID 31586073]; TCP1 (BioGRID) [PMID 31586073]; TECR (BioGRID) [PMID 31586073]; TENM3 (BioGRID) [PMID 31586073]; TEX2 (BioGRID) [PMID 31586073]; TEX28 (IntAct/BioGRID) [PMID 28514442, 33961781]; TEX28P1 (IntAct/BioGRID) [PMID 28514442, 33961781]; TEX28P2 (IntAct/BioGRID) [PMID 28514442, 33961781]; TFAM (BioGRID) [PMID 31586073]; TFB2M (BioGRID) [PMID 31586073]; TFG (BioGRID) [PMID 31586073]; TFRC (BioGRID) [PMID 31586073]; TGM3 (BioGRID) [PMID 31586073]; THAP9 (BioGRID) [PMID 31586073]; THOC5 (BioGRID) [PMID 31586073]; THRAP3 (BioGRID) [PMID 31586073]; THSD7A (BioGRID) [PMID 31586073]; TIPARP (BioGRID) [PMID 35439318]; TJP1 (BioGRID) [PMID 31586073, 34079125]; TJP2 (IntAct/BioGRID) [PMID 24255178, 31586073, 34079125, 35271311]; TLE6 (BioGRID) [PMID 31586073]; TMA7 (BioGRID) [PMID 31586073]; TMCO1 (IntAct/BioGRID) [PMID 26496610].
KIF14 interacts with TMED1 (BioGRID) [PMID 31586073]; TMED10 (BioGRID) [PMID 31586073]; TMED3 (BioGRID) [PMID 31586073]; TMED4 (BioGRID) [PMID 31586073]; TMED5 (BioGRID) [PMID 33961781]; TMED7 (BioGRID) [PMID 33961781]; TMED9 (BioGRID) [PMID 31586073]; TMEM126A (BioGRID) [PMID 31586073]; TMEM33 (BioGRID) [PMID 31586073]; TMEM43 (BioGRID) [PMID 31586073]; TMEM74 (BioGRID) [PMID 33961781]; TMOD1 (BioGRID) [PMID 34079125]; TMOD2 (BioGRID) [PMID 31586073]; TMOD3 (BioGRID) [PMID 31586073]; TMPO (BioGRID) [PMID 31586073]; TNFAIP1 (BioGRID) [PMID 31586073]; TNFAIP2 (BioGRID) [PMID 31586073]; TNFRSF1A (IntAct/BioGRID) [PMID 28514442, 33961781]; TNFRSF1B (BioGRID) [PMID 33961781]; TNFSF12 (BioGRID) [PMID 33961781]; TNFSF13B (IntAct/BioGRID) [PMID 30833792]; TNKS1BP1 (BioGRID) [PMID 31586073]; TNNC2 (BioGRID) [PMID 31586073]; TNRC6A (BioGRID) [PMID 31586073]; TNRC6B (BioGRID) [PMID 31586073].
KIF14 interacts with TNRC6C (BioGRID) [PMID 31586073]; TOMM70 (BioGRID) [PMID 31586073]; TOP1 (BioGRID) [PMID 31586073]; TOP1MT (BioGRID) [PMID 31586073]; TOP2A (BioGRID) [PMID 31586073]; TOP2B (BioGRID) [PMID 31586073]; TOP3B (BioGRID) [PMID 34709727]; TPM1 (BioGRID) [PMID 31586073]; TPM2 (BioGRID) [PMID 31586073]; TPM3 (BioGRID) [PMID 31586073]; TPRN (BioGRID) [PMID 31586073]; TPX2 (BioGRID) [PMID 31586073]; TRA2A (BioGRID) [PMID 31586073]; TRA2B (BioGRID) [PMID 31586073]; TRAF7 (BioGRID) [PMID 31586073]; TRANK1 (BioGRID) [PMID 31586073]; TRAP1 (BioGRID) [PMID 31586073]; TRAPPC10 (BioGRID) [PMID 31586073]; TRAPPC3 (BioGRID) [PMID 31586073]; TRAPPC4 (BioGRID) [PMID 31586073]; TRAPPC9 (BioGRID) [PMID 31586073]; TRIM27 (BioGRID) [PMID 31586073]; TRIM28 (BioGRID) [PMID 31586073]; TRIM29 (BioGRID) [PMID 31586073]; TRIM32 (BioGRID) [PMID 31586073].
KIF14 interacts with TRIM36 (BioGRID) [PMID 34079125]; TRIM37 (BioGRID) [PMID 32908313]; TRIM39 (BioGRID) [PMID 31586073]; TRIM4 (BioGRID) [PMID 31586073]; TRIM41 (BioGRID) [PMID 31586073]; TRIM5 (BioGRID) [PMID 31586073]; TRIM56 (BioGRID) [PMID 31586073]; TRIM65 (BioGRID) [PMID 31586073]; TRIM68 (BioGRID) [PMID 31586073]; TRIM75 (BioGRID) [PMID 31586073]; TRIOBP (BioGRID) [PMID 31586073]; TRIP13 (BioGRID) [PMID 31586073]; TRMT1 (BioGRID) [PMID 31586073]; TRMT10C (BioGRID) [PMID 31586073]; TROAP (BioGRID) [PMID 31586073]; TRPV5 (BioGRID) [PMID 31586073]; TSNAX (IntAct/BioGRID) [PMID 26496610]; TSPAN10 (BioGRID) [PMID 31586073]; TSPO (BioGRID) [PMID 31586073]; TTK (BioGRID) [PMID 31586073]; TUBA1A (IntAct) [PMID 27291054]; TUBA1B (BioGRID) [PMID 35271311]; TUBA1C (IntAct/BioGRID) [PMID 26496610]; TUBB3 (IntAct) [PMID 27291054]; TUBB4B (BioGRID) [PMID 35271311].
KIF14 interacts with TUBG1 (BioGRID) [PMID 25348260]; TUBGCP2 (BioGRID) [PMID 25348260]; TUBGCP4 (BioGRID) [PMID 31586073]; TUFM (BioGRID) [PMID 31586073]; TUT7 (BioGRID) [PMID 31586073]; TWF2 (BioGRID) [PMID 31586073]; TXNL4A (BioGRID) [PMID 31586073]; U2AF1 (BioGRID) [PMID 31586073]; U2AF2 (BioGRID) [PMID 31586073]; UACA (BioGRID) [PMID 31586073]; UAP1 (BioGRID) [PMID 31586073]; UBA1 (BioGRID) [PMID 31586073]; UBA6 (BioGRID) [PMID 31586073]; UBAP2L (BioGRID) [PMID 31586073]; UBE2O (BioGRID) [PMID 31586073]; UBR5 (BioGRID) [PMID 31586073]; UBTF (BioGRID) [PMID 31586073]; UGGT1 (BioGRID) [PMID 31586073]; ULK1 (BioGRID) [PMID 31586073]; ULK2 (BioGRID) [PMID 31586073]; UNC45A (BioGRID) [PMID 31586073]; UNC80 (BioGRID) [PMID 31586073]; UPF1 (BioGRID) [PMID 31586073]; URB1 (IntAct/BioGRID) [PMID 26496610, 31586073]; USP10 (BioGRID) [PMID 31586073].
KIF14 interacts with USP36 (BioGRID) [PMID 31586073]; USP6NL (BioGRID) [PMID 31586073]; USP9X (BioGRID) [PMID 31586073]; USP9Y (BioGRID) [PMID 31586073]; UTP14A (BioGRID) [PMID 31586073]; UTP15 (BioGRID) [PMID 31586073]; UTP18 (BioGRID) [PMID 31586073]; UTP20 (BioGRID) [PMID 31586073]; UTP25 (BioGRID) [PMID 31586073]; UTP3 (BioGRID) [PMID 31586073]; UTP4 (BioGRID) [PMID 31586073]; UTP6 (BioGRID) [PMID 31586073]; VAPA (BioGRID) [PMID 31586073]; VAT1 (BioGRID) [PMID 31586073]; VCL (BioGRID) [PMID 31586073]; VCP (BioGRID) [PMID 31586073]; VDAC1 (BioGRID) [PMID 31586073]; VDAC2 (BioGRID) [PMID 31586073]; VDAC3 (BioGRID) [PMID 31586073]; VIM (BioGRID) [PMID 31586073, 34079125]; VIRMA (BioGRID) [PMID 29507755]; VPS33B (BioGRID) [PMID 29778605]; VPS35 (BioGRID) [PMID 31586073]; VPS36 (BioGRID) [PMID 31586073]; VPS8 (BioGRID) [PMID 31586073].
KIF14 interacts with VRK1 (BioGRID) [PMID 28927264]; VRTN (BioGRID) [PMID 31586073]; VSIG2 (IntAct/BioGRID) [PMID 26186194, 28514442, 33961781]; VTN (BioGRID) [PMID 31586073]; VWA8 (BioGRID) [PMID 31586073]; WDR1 (BioGRID) [PMID 31586073]; WDR12 (BioGRID) [PMID 31586073]; WDR24 (BioGRID) [PMID 31586073]; WDR27 (BioGRID) [PMID 31586073]; WDR3 (BioGRID) [PMID 31586073]; WDR33 (BioGRID) [PMID 31586073]; WDR36 (BioGRID) [PMID 31586073]; WDR43 (BioGRID) [PMID 31586073]; WDR46 (BioGRID) [PMID 31586073]; WDR59 (BioGRID) [PMID 31586073]; WDR6 (BioGRID) [PMID 31586073]; WDR74 (BioGRID) [PMID 31586073]; WDR75 (BioGRID) [PMID 31586073]; WRN (BioGRID) [PMID 31586073]; XDH (BioGRID) [PMID 31586073]; XIRP1 (BioGRID) [PMID 31586073]; XPC (BioGRID) [PMID 31586073]; XPO1 (BioGRID) [PMID 31586073]; XRCC5 (BioGRID) [PMID 31586073]; XRCC6 (BioGRID) [PMID 31586073].
KIF14 interacts with XRN1 (BioGRID) [PMID 31586073]; XRN2 (BioGRID) [PMID 31586073]; YARS1 (BioGRID) [PMID 31586073]; YBX1 (BioGRID) [PMID 31586073]; YBX2 (BioGRID) [PMID 31586073]; YBX3 (BioGRID) [PMID 31586073]; YEATS4 (BioGRID) [PMID 31586073]; YES1 (BioGRID) [PMID 31586073]; YLPM1 (BioGRID) [PMID 31586073]; YME1L1 (BioGRID) [PMID 31586073]; YTHDC1 (BioGRID) [PMID 31586073]; YTHDC2 (BioGRID) [PMID 31586073]; YTHDF1 (BioGRID) [PMID 31586073]; YTHDF2 (BioGRID) [PMID 31586073]; YTHDF3 (BioGRID) [PMID 31586073]; YWHAB (IntAct/BioGRID) [PMID 31586073, 36931259]; YWHAE (IntAct/BioGRID) [PMID 31586073, 36931259]; YWHAG (IntAct/BioGRID) [PMID 31586073, 36931259]; YWHAH (IntAct/BioGRID) [PMID 36931259]; YWHAQ (IntAct/BioGRID) [PMID 36931259]; YWHAZ (IntAct/BioGRID) [PMID 36931259]; ZBP1 (BioGRID) [PMID 31586073]; ZBTB1 (BioGRID) [PMID 24657165]; ZBTB2 (BioGRID) [PMID 33301849]; ZC3H11A (BioGRID) [PMID 31586073].
KIF14 interacts with ZC3H18 (BioGRID) [PMID 31586073]; ZC3H7A (BioGRID) [PMID 31586073]; ZC3HAV1 (BioGRID) [PMID 31586073]; ZFR (BioGRID) [PMID 31586073]; ZMYM4 (BioGRID) [PMID 31586073]; ZNF107 (BioGRID) [PMID 31586073]; ZNF2 (BioGRID) [PMID 31586073]; ZNF292 (BioGRID) [PMID 31586073]; ZNF318 (BioGRID) [PMID 31586073]; ZNF326 (BioGRID) [PMID 31586073]; ZNF408 (BioGRID) [PMID 31586073]; ZNF638 (BioGRID) [PMID 31586073]; ZNF718 (BioGRID) [PMID 31586073]; ZNF830 (BioGRID) [PMID 31586073]; ZSWIM7 (BioGRID) [PMID 31586073].